Spermatogonial stem cell, Testis
Homo sapiens, CellMarker 2.0

Cell Ontology: CL:0000089
Papers: Identification and characterization of repopulating spermatogonial stem cells from the adult human testis. Human reproduction (Oxford, England) 2011 (PMID 21349855) | Evaluation of candidate spermatogonial markers ID4 and GPR125 in testes of adult human cadaveric organ donors. Andrology 2014 (PMID 24902969) | Characterization of human spermatogonial stem cell markers in fetal, pediatric, and adult testicular tissues. Reproduction (Cambridge, England) 2014 (PMID 25030892) | Testicular niche required for human spermatogonial stem cell expansion. Stem cells translational medicine 2014 (PMID 25038247) | Cryopreservation of testicular tissue before long-term testicular cell culture does not alter in vitro cell dynamics. Fertility and sterility 2015 (PMID 26260199) | Chromatin and Single-Cell RNA-Seq Profiling Reveal Dynamic Signaling and Metabolic Transitions during Human Spermatogonial Stem Cell Development. Cell stem cell 2017 (PMID 28985528) | Human Spermatogonial Stem Cells Scrutinized under the Single-Cell Magnifying Glass. Cell stem cell 2019 (PMID 30735645) | Coronavirus disease-20 and fertility: viral host entry protein expression in male and female reproductive tissues. Fertility and sterility 2020 (PMID 32622411)
Tissue: Testis
Condition: normal

Marker genes (14):
- ID4 (inhibitor of DNA binding 4): experiment (PMID 24902969, 32622411); review (PMID 30735645); single-cell sequencing (PMID 28985528)
- DDX4 (DEAD-box helicase 4): reported as VASA; experiment (PMID 26260199)
- SSEA4: review (PMID 30735645)
- UCHL1 (ubiquitin C-terminal hydrolase L1): experiment (PMID 26260199)
- SSEA-4: experiment (PMID 21349855, 25030892, 25038247)
- BCL6 (BCL6 transcription repressor): single-cell sequencing (PMID 28985528)
- THY1 (Thy-1 cell surface antigen): experiment (PMID 35334216)
- GFRA1 (GDNF family receptor alpha 1): experiment (PMID 33754041); review (PMID 30735645); single-cell sequencing (PMID 28985528)
- UTF1 (undifferentiated embryonic cell transcription factor 1): experiment (PMID 33754041); review (PMID 30735645)
- ETV5 (ETS variant transcription factor 5): single-cell sequencing (PMID 28985528)
- SALL4 (spalt like transcription factor 4): single-cell sequencing (PMID 28985528)
- ITGA6 (integrin subunit alpha 6): experiment (PMID 35334216)
- ADGRA3 (adhesion G protein-coupled receptor A3): reported as GPR125; experiment (PMID 24902969)
- FGFR3 (fibroblast growth factor receptor 3): review (PMID 30735645); single-cell sequencing (PMID 28985528)
